protein acetylation (GO:0006473)
Caenorhabditis elegans, WormEnrichr library GO Biological Process AutoRIF

Set type: genes linked to the term through PubMed papers that mention both

Genes (34):
acer-1 blmp-1 coel-1 cra-1 daf-16 daf-2 daf-31 egl-15 egl-27 egl-4 egl-9 gck-2 hcp-3 hif-1 hpl-1 hst-3.1 hst-3.2 htas-1 htz-1 jmjd-1.2 lin-40 mdt-28 mes-2 mes-3 mes-4
mes-6 natc-1 osm-3 sax-1 sir-2.1 sir-2.2 sir-2.3 spr-1 xnd-1
